Set: Adrenal Mass
Species: Homo sapiens
Database: Harmonizome dataset DisGeNET Gene-Disease Associations
Link: https://www.disgenet.org/browser/0/1/0/C0342500
Set type: disease
Association: gene-disease associations curated from genetic association studies
Measurement: genetic association by data aggregation from genome-wide association and other genetic association studies

Genes (7):
ACR ARMC5 EPHA2 NR5A1 PCYT1A POMC SMUG1
